# Embryonal Carcinoma

Organism: Homo sapiens
Source: Harmonizome dataset DisGeNET Gene-Disease Associations
Set type: disease
Association: gene-disease associations curated from genetic association studies
Measurement: genetic association by data aggregation from genome-wide association and other genetic association studies

An embryonal cancer that is a type of germ cell tumour that is located_in the ovaries or located_in the testes. (Human Disease Ontology, DOID_3308)

Genes (151):
ABL1, ACTB, AFP, ALPL, ATRX, BMP2, BOC, BRAF, CASP8, CBX3, CBX7, CCND2, CD274, CDH1, CDK4, CDKN1B, CDKN2A, CDKN2D, CENPA, CGB3, CGB5, CGB8, CHEK2, CHGB, CIB1,
CISH, CKAP4, CKS1B, CLSTN1, CRIPTO, CRIPTO3, CSH1, CSH2, CXCL12, DAXX, DDX3Y, DDX4, DES, DLK1, DNMT1, DNMT3B, DNMT3L, DRD2, EGFR, EMB, ERF, ETV6, F9, FAS, FGF2,
FGF4, FGF9, FN1, FOXO1, FUT4, FXYD5, FZD7, GAP43, GDF3, GSTP1, GTF2A1, GTF2A2, HDAC1, HLA-A, HMGA1, HMGA2, HPX, HSP90B1, IFNB1, IGF2, IL23A, ITPRID2, JAG2, KDM3A, KIT,
KLF6, KRAS, KRT18, KRT7, LCN2, LEFTY2, LIF, MAPK15, MCL1, MDM2, MIB1, MKI67, MOK, MOS, MTTP, MYD88, MYOZ2, NANOG, NME2, NODAL, NOLC1, NOTCH1, NR5A1, NRIP1, NUCLEOLIN,
PCNA, PHGDH, PLSCR4, PODXL, POU5F1, PRAME, PRDM14, PSMD10, PTCH1, PTEN, RAB3GAP1, RARB, RARG, RASSF1, RBL2, RCC1, REG1A, RPE65, SINHCAF, SKP2, SLAMF7, SLC22A3, SLC5A5, SOX17, SOX2,
SPAG1, SPANXA1, SPANXA2, STK17A, TBP, TCF3, TGFB2, TGFBR2, TH, TNFRSF10A, TNFRSF10B, TNFRSF8, TNFSF8, TP53, TP63, TPD52, TRRAP, TSKS, UBE3B, UTF1, UVRAG, VCP, VIM, ZFP42, ZNF202,
ZNF354A

Link: https://www.disgenet.org/browser/0/1/0/C0206659
